# DNA repair (GO:0006281)

Organism: Drosophila melanogaster
Source: FlyEnrichr library GO Biological Process 2018
Set type: genes annotated to a Gene Ontology biological process

Genes (112):
agt, Aptx, ben, Blm, Brca2, Caf1-55, cerv, CG13690, CG3473, CG42374, CG5181, CG6171, CG8142, CkIalpha, Ctf4, CycG, Ddx1, DNAlig3, Ercc1, Fancd2, Fancl, Fancm, Fen1, flfl, Gen,
gkt, gpp, hay, hdm, Hus1-like, Ino80, Irbp18, MAGE, Marcal1, Mat1, mei-41, mei-9, mio, Mlh1, mms4, Mnn1, mof, mre11, mrn, Msh6, mu2, mus201, mus304, mus312, mus81,
Nipped-A, Nipped-B, nonC, Nse1, Nse4, obe, Ogg1, okr, PCNA, PCNA2, pds5, pic, Pms2, PNKP, PolD1, PolD3, PolE1, PolQ, qjt, Rad1, Rad17, rad50, Rad51D, Rad9, RecQ4,
RecQ5, RfC3, RfC38, RfC4, RPA1, RPA3, RpS3, Rrp1, SMC5, SMC6, Snm1, Snr1, spel1, Spf45, spn-A, spn-B, spn-D, Ssl1, Tctp, Tdg, tefu, Tfb1, Tfb4, Tfb5, tim,
timeout, mTor, tos, Ubc6, Uev1A, vtd, Xpac, Xpc, Xpd, XRCC1, Xrcc2, Xrp1
